Organism: Homo sapiens
Source: Enrichr library Rummagene signatures
Set type: gene sets mined from supplementary tables of open-access papers
Resource: https://rummagene.com/

Labelled down (931):
AAMDC, AAMP, AASDHPPT, ABCB1, ABCB9, ABCG4, ABHD11, ABI2, ABLIM3, ABR, ACAT1, ACD, ACOT13, ACTR1A, ACTR2, ACVR1B, ACVR2B, ACYP2, ADCY1, ADORA2A, ADPRM, ADRA2C, AGAP1, AGBL5, AK5,
AKAP13, AKAP7, AKR1C1, AKR1C2, AKR1C3, AKR1C4, AKT3, ALDH3A2, ALDH5A1, ALDH7A1, ALDOC, ALPK1, AMIGO2, AMPD2, ANAPC1, ANK3, ANXA6, AP1S1, AP2A2, AP2B1, APBB1, APC, APC2, APH1A, APOBEC3B,
APOBEC3D, APOBEC3F, APOBEC3G, APOBEC3H, APOL1, APOL2, APP, ARB2A, ARF3, ARHGAP26, ARHGEF12, ARL1, ARL5A, ARVCF, ASB8, ASL, ASTN1, ASTN2, ATG12, ATOSB, ATP1A3, ATP1B1, ATP2B4, ATP5MC2, ATP6V1A,
ATP6V1E1, ATP7A, ATP8B1, ATP9A, ATXN1, B3GAT1, B4GALT2, B4GALT5, BAALC, BASP1, BAX, BAZ2A, BAZ2B, BBLN, BCAT1, BCL7A, BDH1, BEGAIN, BICD1, BIN1, BIRC2, BLOC1S1, BLTP2, BLVRA, BPHL,
BRAP, BRD2, BRD3, BRD9, BRINP2, BTBD8, BTG1, BUD23, C2CD2L, C2CD3, CACNA2D2, CACNB3, CACNG4, CADM1, CADM3, CALB1, CAMK2B, CAMKK2, CAND1, CAP2, CAPN10, CASD1, CASP9, CBFA2T2, CBFB,
CBX6, CCDC90B, CCNB1IP1, CD24, CD9, CDC42, CDH10, CDH12, CDH22, CDIPT, CDK19, CDK5, CDK5R2, CDK9, CDKN1C, CELF3, CEND1, CENPB, CEP170, CEP43, CEP68, CERT1, CFAP410, CFLAR, CHD3,
CHD4, CHD5, CHGB, CHL1, CHST12, CIAO1, CIRBP, CISD1, CITED2, CLASP1, CLIP2, CLNS1A, CLSTN1, CLSTN3, CNNM3, CNPY2, CNR1, CNTNAP2, COA4, COG5, COPA, COX5B, COX7C, CPNE3, CRADD,
CRCP, CREB1, CREB5, CRK, CRMP1, CRYZL1, CSDC2, CSDE1, CSPG5, CSRNP3, CSTPP1, CTNNB1, CUEDC1, CUL5, CUTA, CXXC4, CYB5R1, CYP46A1, CYP51A1, CYRIA, DACH1, DBT, DCAF7, DCLK1, DCTN1,
DCTN2, DDA1, DDAH1, DDIT3, DDX25, DDX41, DEAF1, DEGS1, DENND1B, DENND2A, DENND5B, DENR, DFFA, DGKB, DGKD, DGKI, DIPK1A, DIXDC1, DKK3, DLGAP4, DMTN, DNAJA2, DNAJB2, DNAJC15, DNAJC6,
DNM1L, DPM3, DRD2, DSTYK, DTX3, DUSP10, DUSP26, DUSP4, DYNC1LI2, DYNLRB1, DYRK2, ECE1, ECEL1, EDF1, EHBP1, EI24, EIF3I, EIF5A, EIF5AL1, ELP3, EMG1, EML2, ENTPD3, EPAS1, EPB41L3,
EPHA5, EPHB6, EPN2, EPRS1, EPS15, ERC1, ERC2, ERP29, EXOC3, EYA1, EYA4, F2R, FABP3, FAIM2, FAM131B, FAM168A, FAM169A, FAM216A, FAR2, FAT4, FAXDC2, FBP1, FBRS, FBXL18, FBXO2,
FBXO21, FBXO41, FBXO9, FBXW12, FEZ2, FGD6, FGF14, FIS1, FKBP1B, FLCN, FLOT2, FLRT1, FOLR1, FOXD1, FOXJ2, FOXO3, FRMD4A, FRS3, FRY, FSCN1, FTO, FXR2, FXYD6, FXYD6P3, FYN,
GAB2, GAB4, GABARAPL1, GABARAPL3, GABBR1, GABRB1, GAL, GALNT11, GALNT6, GALT, GAMT, GATAD1, GATC, GATD3, GDF15, GDPD5, GFOD1, GIN1, GIT1, GLG1, GNA11, GNAS, GNB2, GNB5, GNG4,
GNPTAB, GNS, GOLM1, GOSR1, GPR153, GPR161, GPR22, GPR27, GRAMD1B, GRB2, GRK3, GRK6, GSDME, GSK3B, GSTM1, GSTM2, GSTM3, GSTM5, GTF2H3, GTF2H5, GTPBP6, GTPBP8, GUCY1A1, GUK1, HAUS2,
HDAC5, HDAC9, HECA, HHAT, HIP1, HIP1R, HIPK1, HIVEP2, HMBOX1, HMOX2, HMX1, HP1BP3, HPCAL1, HPCAL4, HRH1, HRK, HSD17B7, HSPB1, HTR3A, HTRA2, HYOU1, ICA1, IDH3G, IDS, IFT46,
IFT52, IGF1R, IGSF1, IL10RB, IMP4, ING3, ING4, INSM1, IQCC, IQCE, IRS2, ISG20L2, ITGAE, ITPA, ITPKC, KCNAB1, KCNB1, KCNH2, KCNK3, KCNMB4, KCNS3, KCTD13, KDM6B, KHK, KIAA0408,
KIAA0930, KIF3A, KIF3B, KIF3C, KIF5C, KLF12, KLF3, KLF7, KLHDC8A, KLHL20, KLHL22, KLHL24, KLRB1, KMT2A, KRAS, KRIT1, LAMA4, LDOC1, LEPROT, LGALS8, LIN7B, LIN7C, LMBR1L, LPIN1, LRP6,
LRP8, LRPPRC, LRRC2, LRRC23, LRRC41, LRRTM2, LYRM4, MAGEA1, MAGEA10, MAGEA11, MAGEA12, MAGEA2, MAGEA2B, MAGEA3, MAGEA4, MAGEA6, MAGEA8, MAGEA9, MAGEA9B, MAGI2, MANSC1, MAP1B, MAP1LC3B, MAP1LC3B2, MAP2,
MAP2K6, MAP3K12, MAP3K5, MAP4, MAP7, MAP9, MAPK10, MAPK8IP2, MAPRE3, MARCHF6, MARCKS, MARK4, MAVS, MCF2L, MCUR1, MDH2, ME1, MED13L, MEF2D, MEIS2, MEX3D, MFAP3L, MGAT3, MGAT4B, MGAT4C,
MINDY1, MKRN1, MKRN4P, MLST8, MNT, MOAP1, MOSPD3, MPC2, MPHOSPH8, MPV17, MPZ, MREG, MRM3, MRPL28, MRPL48, MRPL57, MRPS17, MRPS33, MRTO4, MSH3, MTCH1, MTX1, MUC5AC, MXD4, MXI1,
MYCBP2, MYL6B, MYO1C, MYO9A, MZT2A, MZT2B, NACAD, NARS2, NAV3, NCAM1, NCDN, NDEL1, NDRG3, NDUFA9, NDUFAF3, NDUFC2, NDUFC2-KCTD14, NDUFS2, NEBL, NECAB3, NEDD4L, NELFCD, NELFE, NELL1, NELL2,
NENF, NEURL1, NIT1, NKAIN1, NLGN4X, NLGN4Y, NLRP1, NOS1AP, NPRL3, NR1D2, NRBP1, NRCAM, NRIP1, NRIP3, NRSN2, NRXN1, NSFL1C, NSMF, NTRK1, NUCKS1, NUDCD3, NUMA1, OAZ1, OGDH, OLA1,
OPTN, ORAI2, OSBPL1A, OSBPL8, OSTF1, OXR1, PACSIN2, PAK5, PAM, PARP8, PBX1, PCBP2, PCBP3, PCDH9, PCDHA9, PCIF1, PCLO, PCYOX1, PDAP1, PDE2A, PDLIM4, PDLIM5, PDSS2, PEA15, PEBP1,
PEX16, PEX5, PFDN5, PFKL, PFKM, PHACTR2, PHF1, PHF20, PHOX2A, PHYHIP, PI4KB, PIGP, PIGZ, PIK3R1, PINK1, PIP5K1C, PIPOX, PITPNA, PJA2, PLCB1, PLD2, PLEKHA1, PLEKHA5, PLEKHB2, PLSCR3,
PLXNA3, PLXNC1, PMAIP1, PMM1, PMP22, PMPCB, PMVK, PNMA2, PNOC, POLR1B, POLR1D, POLR1E, POLR2E, POMGNT1, POT1, POU4F2, POU6F1, PPFIA2, PPFIBP1, PPIE, PPIG, PPME1, PPP1R11, PPP1R16B, PPP1R9A,
PPP2R1A, PPP4R3B, PRCC, PREP, PRG2, PRKACB, PRKCI, PRKCZ, PRPF40A, PRR5, PTMS, PTOV1, PTPN4, PTPRH, PTPRN, PTPRN2, PTPRO, PUS3, PWP1, PYGB, PYROXD1, QPCT, QTMAN, R3HDM2, R3HDM4,
RAB3A, RAB3GAP1, RAB4A, RAB5B, RAB6A, RAB6B, RAB6C, RAB6D, RABGAP1L, RABIF, RAC3, RAD1, RALA, RALBP1, RALGDS, RALY, RAMP1, RAMP3, RANGAP1, RANGRF, RAP2A, RAPGEF4, RASSF7, RBFOX1, RBFOX2,
RC3H2, REEP1, REEP2, REEP5, REL, RETREG1, RFTN1, RFX5, RGS17, RGS9, RHOC, RHOQ, RHOT1, RIT2, RMC1, RMND1, RNASEH1, RNF10, RNF11, RNF115, RNF126, RNF187, RNF216, RPH3A, RPL14,
RPL37, RPL6, RPL8, RPL9, RPS14, RPS3, RPS6KA2, RSL1D1, RSRC1, RTCA, RTN4, RUFY3, RUNDC3B, RUNX1T1, RUSC1, RXYLT1, RYBP, RYR2, SAMD14, SARM1, SATB1, SBF1, SC5D, SCAF11, SCAND1,
SCAPER, SCARB2, SCCPDH, SCG2, SCN2A, SCN3A, SCN3B, SCNN1A, SCRN1, SEC22B, SEC63, SEMA4C, SEMA4F, SERINC1, SERINC3, SF3B1, SFRP1, SGSM2, SGTA, SH2B2, SH3BP5, SHANK2, SHC1, SHC2, SHOX2,
SIDT2, SIRT2, SKIC2, SLC16A7, SLC18A1, SLC19A1, SLC25A11, SLC25A16, SLC26A2, SLC35E1, SLC6A2, SLC7A5, SLC8A2, SLCO3A1, SMAD1, SMARCC2, SMG7, SNAP25, SNCA, SNPH, SNRNP35, SNX27, SOBP, SOCS5, SOWAHC,
SOX4, SPAG6, SPAG7, SPATA20, SPATA2L, SPATS2, SPEG, SPIN1, SPTB, SPTBN1, SPTBN4, SRD5A1, SREK1IP1, SRI, SRPK2, SRSF11, SRSF8, SSBP2, ST3GAL2, ST3GAL6, ST6GALNAC5, ST8SIA1, STAG2, STEAP3, STK25,
STT3A, STUB1, STX16, STX1A, STX8, SUB1, SULT4A1, SUPT3H, SUPT6H, SV2C, SYBU, SYN2, SYN3, SYNGR1, SYNGR3, SYT1, SYT11, SYT13, SYT5, TAC3, TAGLN3, TARS1, TAX1BP1, TBC1D17, TBC1D9,
TBC1D9B, TBCA, TCF25, TCF4, TCF7L2, TCTN2, TDG, TEK, TFAP2B, TFAP4, TFEB, TGOLN2, TH, THSD7A, THTPA, TIMM13, TIMM22, TIMM8B, TIPRL, TLE2, TLE5, TMBIM4, TMEM106B, TMEM11, TMEM160,
TMEM176A, TMEM183A, TMEM183BP, TMEM255A, TMEM59L, TMEM94, TMSB10, TNPO1, TNPO2, TNPO3, TNRC6B, TOLLIP, TOMM20, TOX3, TRA2A, TRAF4, TRIB2, TRIO, TRPV2, TSKU, TSPAN31, TSPAN5, TSPAN9, TSPYL1, TSPYL4,
TSPYL6, TTBK2, TTC27, TTC39A, TTLL1, TUFT1, TWF1, UBXN7, UCHL1, UFC1, ULK1, UNC119, UNC45A, UNKL, UPP1, UQCC1, USE1, USP33, USP5, VAMP2, VAMP4, VGLL4, VPS11, VPS72, VWA5A,
VWA8, WASF3, WASHC3, WDR13, WDR47, WIPI2, WNK1, WSB1, WSB2, YIPF5, YPEL1, YPEL5, YWHAQ, ZBTB16, ZBTB20, ZBTB38, ZC2HC1A, ZEB2, ZFAND3, ZGPAT, ZKSCAN1, ZMAT3, ZMIZ2, ZNF12, ZNF235,
ZNF365, ZNF451, ZNF692, ZNF880, ZNHIT1, ZPR1

Gene list: PMC3766266-1476-4598-12-70-S2.xlsx-McArdleWilzén 12 Down-Gene ID
Study: PMC3766266
